Defensins, beta (DEFB)
Homo sapiens, HGNC gene groups

Beta defensins are a family of mammalian defensins. The beta defensins are antimicrobial peptides implicated in the resistance of epithelial surfaces to microbial colonization.  Defensins are 2-6 kDa, cationic, microbicidal peptides active against many Gram-negative and Gram-positive bacteria, fungi, and enveloped viruses, containing three pairs of intramolecular disulfide bonds. On the basis of their size and pattern of disulfide bonding, mammalian defensins are classified into alpha, beta and theta categories. Every mammalian species explored thus far has beta-defensins. In cows, as many as 13 beta-defensins exist in neutrophils. However, in other species, beta-defensins are more often produced by epithelial cells lining various organs (e.g. the epidermis, bronchial tree and genitourinary tract.  Human, rabbit and guinea-pig beta-defensins, as well as human beta-defensin-2 (hBD2), induce the activation and degranulation of mast cells, resulting in the release of histamine and prostaglandin D2.

Identifier: HGNC group 503
Parent terms: subgroup of Defensins

Members (57):
DEFB112 DEFB133 DEFB110 DEFB108F DEFB109A DEFB108E DEFB123 DEFB109D DEFB131B DEFB122 DEFB131E DEFB131C DEFB107A DEFB113 DEFB136 DEFB127 DEFB109F DEFB128 DEFB130C DEFB108A DEFB130A DEFB109E DEFB107B DEFB125 DEFB114
DEFB130B DEFB106A DEFB106B DEFB117 DEFB115 DEFB126 DEFB132 DEFB118 DEFB121 DEFB105A DEFB131A DEFB1 DEFB108B DEFB108D DEFB119 DEFB135 DEFB109B DEFB104B DEFB130D DEFB134 DEFB104A DEFB129 DEFB103B DEFB131D DEFB108C
DEFB105B DEFB103A DEFB124 DEFB109C DEFB116 DEFB4A DEFB4B
